retina (part 1 of 9)
Mus musculus, Alliance of Genome Resources curated wild-type expression

Identifier: EMAPA:17168
Parent terms: part of eye; part of eye posterior segment
Child terms with annotated genes: embryonic fissure (4); intraretinal space (3); optic disc (16); neural retina (2455); retina epithelium (667); retina limiting lamina (6); retina blood vessel (20)
Aspect: anatomical structure
Further genes annotated only to more specific terms: 1128

Genes expressed here (3825):
- Kcnh5: (TS28, knock-in reporter); (TS23, RNA in situ) PMID:16602821; 1 more
- Aifm1: (TS27, western) PMID:21705688; (TS28, western) PMID:21705688; 1 more
- Rps17: (TS28, RT-PCR) PMID:23341629
- Abca4: (TS28, RT-PCR) PMID:15163632
- Rnf169: (TS27, RNA in situ) PMID:15226823
- Spock3: (TS28, RNA in situ) PMID:16602821; (TS23, RNA in situ) PMID:16602821
- Cpsf1: (TS21, RNA in situ) PMID:16033648; (TS27, RNA in situ) PMID:16033648
- Uso1: (TS28, RNA in situ) PMID:16602821; (TS23, RNA in situ) PMID:16602821
- A330009N23Rik: (TS23, RNA in situ) PMID:16602821; (TS28, RNA in situ) PMID:16602821
- Pde7b: (TS28, RNA in situ) PMID:16602821
- Stmn1: (TS23, RNA in situ) PMID:21267068
- Esx1: (TS21, RNA in situ) PMID:15618518
- Mir9-3: (TS27, RT-PCR) PMID:17597072; (TS28, RT-PCR) PMID:17597072; 2 more
- Pgk1: (TS23, RNA in situ) PMID:18228199; (TS22, RNA in situ) PMID:14681479; 3 more
- Gal: (TS28, RNA in situ) PMID:16602821; (TS23, RNA in situ) PMID:16602821
- Kbtbd11: (TS28, RNA in situ) PMID:15226823; (TS23, RNA in situ) PMID:21267068
- Srsf2: (TS21, RNA in situ) PMID:16033648; (TS27, RNA in situ) PMID:16033648
- Me3: (TS22, RNA in situ) PMID:14681479
- Cyp4v3: (TS28, RNA in situ) PMID:16602821; (TS23, RNA in situ) PMID:16602821
- R3hdm1: (TS28, RT-PCR) PMID:19933188; (TS26, RT-PCR) PMID:19933188; 1 more
- Esrp1: (TS21, RNA in situ) PMID:16033648; (TS27, RNA in situ) PMID:16033648
- Pak1: (TS28, RNA in situ) PMID:16602821; (TS22, RNA in situ) PMID:14681479; 1 more
- Pnkd: (TS23, RNA in situ) PMID:16602821; (TS28, RNA in situ) PMID:16602821
- Eppk1: (TS28, western) PMID:20151282; (TS28, RT-PCR) PMID:20151282; 1 more
- Dgkb (diacylglycerol kinase, beta): (TS23, RNA in situ) PMID:16602821; (TS28, RNA in situ) PMID:16602821
- Arhgef7: (TS23, RNA in situ) PMID:16602821; (TS28, RNA in situ) PMID:16602821
- Eif2b4: (TS28, RNA in situ) PMID:16602821; (TS23, RNA in situ) PMID:16602821
- Mir181a-1: (TS22, RNA in situ) PMID:20558617
- Ube3c: (TS22, RNA in situ) PMID:14681479
- Rpe65: (TS28, RT-PCR) PMID:26876013; (TS28, RT-PCR) PMID:18326732
- Chgb: (TS23, RNA in situ) PMID:16602821; (TS28, RNA in situ) PMID:16602821
- Aldh18a1 (aldehyde dehydrogenase 18 family, member A1): (TS22, RNA in situ) PMID:14681479
- Pax2: (TS18, immunohistochemistry) PMID:1457381; (TS24, immunohistochemistry) PMID:9473325; 7 more
- Rnf11: (TS22, RNA in situ) PMID:14681479
- Vps37b: (TS28, RNA in situ) PMID:15226823
- Etnk1: (TS28, RNA in situ) PMID:15226823
- Tm7sf2: (TS22, RNA in situ) PMID:14681479
- Cplx1: (TS23, RNA in situ) PMID:16602821; (TS27, RNA in situ) PMID:15226823; 2 more
- Elf2: (TS22, RNA in situ) PMID:14681479; (TS28, RNA in situ) PMID:16602821
- Gngt2: (TS28, RT-PCR) PMID:19805139; (TS28, RT-PCR) PMID:19014374; 1 more
- Foxn4: (TS27, RNA in situ) PMID:15618518; (TS28, RNA in situ) PMID:15226823; 6 more
- Polk: (TS28, RNA in situ) PMID:12509270
- Mtus2: (TS23, RNA in situ) PMID:21267068
- Crim1: (TS28, RT-PCR) PMID:23341629; (TS28, RNA in situ) PMID:16602821; 1 more
- Cerk: (TS28, RT-PCR) PMID:23142158; (TS22, RNA in situ) PMID:14681479
- Prpf4 (pre-mRNA processing factor 4): (TS23, RT-PCR) PMID:21283520; (TS28, RT-PCR) PMID:21283520; 1 more
- Lrig3: (TS28, RNA in situ) PMID:16602821; (TS23, RNA in situ) PMID:16602821
- Atmin: (TS28, RNA in situ) PMID:16602821; (TS23, RNA in situ) PMID:16602821
- Fem1c (fem 1 homolog c): (TS28, RNA in situ) PMID:16602821
- Slc6a11 (solute carrier family 6 (neurotransmitter transporter, GABA), member 11): (TS28, knock-in reporter); (TS24, RNA in situ) PMID:15226823
- Atg7: (TS28, RNA in situ) PMID:16602821; (TS23, RNA in situ) PMID:16602821
- Foxb2: (TS22, RNA in situ) PMID:14681479
- Rab32: (TS21, RT-PCR) PMID:30333037
- Ppm1e: (TS23, RNA in situ) PMID:16602821; (TS28, RNA in situ) PMID:16602821
- Nadk2 (NAD kinase 2, mitochondrial): (TS28, RT-PCR) PMID:23341629
- Fads1: (TS22, RNA in situ) PMID:14681479
- Mtpn: (TS22, RNA in situ) PMID:14681479
- Serpina3n: (TS28, RT-PCR) PMID:15163632
- E2f3: (TS27, RT-PCR) PMID:16180235; (TS22, RNA in situ) PMID:14681479; 5 more
- Mir34a: (TS21, RT-PCR) PMID:24401748
- Gpd2: (TS22, RNA in situ) PMID:14681479
- Gsta4: (TS22, RNA in situ) PMID:14681479
- Dpm3: (TS24, RNA in situ) PMID:15226823
- Sdc2: (TS28, RT-PCR) PMID:23341629
- Gja1: (TS21, immunohistochemistry) PMID:1315676; (TS23, immunohistochemistry) PMID:18946008; 1 more
- Dusp18: (TS28, RNA in situ) PMID:16602821
- Ext2: (TS24, RT-PCR) PMID:17044933; (TS23, RNA in situ) PMID:16602821; 4 more
- Adnp: (TS28, RNA in situ) PMID:16602821; (TS23, RNA in situ) PMID:16602821
- Pank3: (TS22, RNA in situ) PMID:14681479
- Sox12 (SRY (sex determining region Y)-box 12): (TS20, RNA in situ) PMID:18403418; (TS26, RNA in situ) PMID:18403418; 2 more
- Cfh: (TS28, RNA in situ) PMID:16602821
- Evl: (TS23, RNA in situ) PMID:16602821; (TS28, RNA in situ) PMID:16602821; 1 more
- Rbm12: (TS27, RNA in situ) PMID:16033648; (TS21, RNA in situ) PMID:16033648
- Zfp365: (TS28, RT-PCR) PMID:21779340
- Nup153: (TS23, RT-PCR) PMID:16180235; (TS28, RT-PCR) PMID:16180235; 2 more
- Slc25a15: (TS28, RT-PCR) PMID:23341629
- Als2: (TS28, RNA in situ) PMID:16602821
- Inpp1: (TS22, RNA in situ) PMID:14681479
- Slc6a6: (TS27, RNA in situ) PMID:15226823
- Jmjd6: (TS23, RNA in situ) PMID:16602821; (TS28, RNA in situ) PMID:16602821
- Rian: (TS23, RNA in situ) PMID:16602821; (TS28, RNA in situ) PMID:16602821
- Cish: (TS27, RT-PCR) PMID:29361558; (TS24, RT-PCR) PMID:29361558; 2 more
- Peg13: (TS24, RNA in situ) PMID:15226823; (TS28, RNA in situ) PMID:15226823; 1 more
- Jph3: (TS23, RNA in situ) PMID:14559359
- Casp7: (TS28, RT-PCR) PMID:23341629; (TS28, RT-PCR) PMID:15163632
- Ltbp3: (TS21, RNA in situ) PMID:7730318; (TS24, RNA in situ) PMID:7730318
- Pvalb: (TS28, RNA in situ) PMID:16602821; (TS28, RT-PCR) PMID:15939381
- Slc35h1: (TS28, RNA in situ) PMID:16602821; (TS23, RNA in situ) PMID:16602821
- Birc5: (TS22, RNA in situ) PMID:14681479; (TS28, RNA in situ) PMID:15226823
- Nxf2: (TS21, RNA in situ) PMID:16033648; (TS27, RNA in situ) PMID:16033648
- Gzf1: (TS20, immunohistochemistry) PMID:28475863
- Ctnnb1: (TS27, RT-PCR) PMID:12422411; (TS22, RNA in situ) PMID:14681479; 7 more
- Crx: (TS21, RNA in situ) PMID:15618518; (TS22, RNA in situ) PMID:19936203; 14 more
- Agtr1a: (TS28, RNA in situ) PMID:16602821; (TS23, RNA in situ) PMID:16602821
- Prps2: (TS28, RNA in situ) PMID:16602821; (TS23, RNA in situ) PMID:16602821
- Apoc2: (TS28, RNA in situ) PMID:16602821
- Zfp704: (TS28, RNA in situ) PMID:16602821; (TS28, RNA in situ) PMID:15226823
- Neurog1 (neurogenin 1): (TS22, RNA in situ) PMID:17953485; (TS22, RNA in situ) PMID:14681479
- Cux1: (TS23, immunohistochemistry) PMID:1363085; (TS21, RNA in situ) PMID:15618518; 3 more
- Neurog3: (TS22, RNA in situ) PMID:14681479; (TS21, RNA in situ) PMID:15618518
- Hnrnph3: (TS28, RNA in situ) PMID:16602821; (TS23, RNA in situ) PMID:16602821
- Ago3: (TS21, RNA in situ) PMID:16033648; (TS27, RNA in situ) PMID:16033648
- Snhg1: (TS28, RNA in situ) PMID:16602821; (TS27, RNA in situ) PMID:15226823; 3 more
- Atp6v1e1: (TS22, RNA in situ) PMID:14681479
- Acad8: (TS22, RNA in situ) PMID:14681479
- Cntf: (TS22, RNA in situ) PMID:17953485; (TS22, RNA in situ) PMID:14681479
- Clcn2: (TS28, RNA in situ) PMID:16602821; (TS23, RNA in situ) PMID:16602821
- Csnk1e: (TS28, RNA in situ) PMID:16602821; (TS23, RNA in situ) PMID:16602821
- Casp6 (caspase 6): (TS23, RNA in situ) PMID:16602821; (TS28, RNA in situ) PMID:16602821
- Hibadh: (TS28, RNA in situ) PMID:16602821; (TS23, RNA in situ) PMID:16602821
- Alg3: (TS26, RNA in situ) PMID:15226823; (TS24, RNA in situ) PMID:15226823; 2 more
- Cmtm5: (TS23, RNA in situ) PMID:16602821; (TS28, RNA in situ) PMID:16602821
- Dnmt3a: (TS28, RNA in situ) PMID:16602821; (TS23, RNA in situ) PMID:16602821
- Sf3b4: (TS21, RNA in situ) PMID:16033648; (TS27, RNA in situ) PMID:16033648
- Grik2: (TS26, RNA in situ) PMID:9051806; (TS24, RNA in situ) PMID:9051806
- Lrig2: (TS23, RNA in situ) PMID:16602821; (TS28, RNA in situ) PMID:16602821
- Atp1b2: (TS28, RNA in situ) PMID:15226823; (TS27, RNA in situ) PMID:15226823
- Acvrl1: (TS28, RT-PCR) PMID:26821948; (TS28, knock-in reporter); 2 more
- Acsl3: (TS22, RNA in situ) PMID:14681479
- Msx2 (msh homeobox 2): (TS19, RNA in situ) PMID:1682128
- Bicc1: (TS21, RNA in situ) PMID:16033648; (TS28, RNA in situ) PMID:16602821; 2 more
- Ube3b: (TS22, RNA in situ) PMID:14681479
- Alyref2: (TS27, RNA in situ) PMID:16033648; (TS21, RNA in situ) PMID:16033648
- Gbp2: (TS22, RNA in situ) PMID:14681479
- Rala: (TS19, RNA in situ) PMID:11025226; (TS22, RNA in situ) PMID:11025226; 2 more
- Mid1: (TS27, RNA in situ) PMID:15618518; (TS21, RNA in situ) PMID:15618518
- Pla2r1: (TS23, RNA in situ) PMID:16602821; (TS28, RNA in situ) PMID:16602821
- Fxr2: (TS27, RNA in situ) PMID:16033648; (TS21, RNA in situ) PMID:16033648
- Smim11: (TS22, RNA in situ) PMID:14681479
- Thra: (TS28, RT-PCR) PMID:23341629; (TS27, RNA in situ) PMID:15618518; 1 more
- Rgma: (TS28, RNA in situ) PMID:17942375
- Scrt1: (TS23, RNA in situ) PMID:16602821; (TS28, RNA in situ) PMID:16602821
- Parp9: (TS28, RNA in situ) PMID:16602821
- Aldh7a1 (aldehyde dehydrogenase family 7, member A1): (TS22, RNA in situ) PMID:14681479; (TS28, RNA in situ) PMID:16602821; 1 more
- Rasa2: (TS28, RT-PCR) PMID:23341629
- Cirbp: (TS21, RNA in situ) PMID:16033648; (TS27, RNA in situ) PMID:16033648
- Dap3: (TS28, RNA in situ) PMID:16602821; (TS23, RNA in situ) PMID:16602821
- Grin2a: (TS23, RNA in situ) PMID:16602821; (TS28, RNA in situ) PMID:16602821
- Fbxw2: (TS28, RNA in situ) PMID:16602821; (TS23, RNA in situ) PMID:16602821
- Aspa: (TS22, RNA in situ) PMID:14681479; (TS23, RNA in situ) PMID:16602821; 1 more
- Rcan2: (TS23, RNA in situ) PMID:16602821; (TS28, RNA in situ) PMID:16602821
- Adamts10: (TS24, knock-in reporter) PMID:30201140
- Bst2: (TS28, RT-PCR) PMID:23341629
- Gnpnat1: (TS22, RNA in situ) PMID:14681479
- Grtp1: (TS28, RNA in situ) PMID:15226823; (TS28, RNA in situ) PMID:16602821; 1 more
- Ccnq (cyclin Q): (TS26, RNA in situ) PMID:15226823; (TS27, RNA in situ) PMID:15226823
- Rai14: (TS22, RNA in situ) PMID:12702772; (TS26, RT-PCR) PMID:21779340
- Tmsb4x: (TS22, RNA in situ) PMID:11180952; (TS20, RNA in situ) PMID:11180952; 5 more
- Epha6: (TS22, RNA in situ) PMID:12702772; (TS28, RNA in situ) PMID:16602821; 2 more
- Trmt2a: (TS27, RNA in situ) PMID:16033648; (TS23, RNA in situ) PMID:21267068
- Cdon: (TS19, RNA in situ) PMID:10974670; (TS28, RNA in situ) PMID:16602821
- Llgl1: (TS22, RNA in situ) PMID:14681479; (TS21, RNA in situ) PMID:15618518; 1 more
- Lhx2: (TS28, western) PMID:29650591; (TS21, RNA in situ) PMID:11003833; 12 more
- Krtap3-3: (TS28, RNA in situ) PMID:16602821; (TS23, RNA in situ) PMID:16602821
- Ifit1: (TS22, RNA in situ) PMID:14681479
- Cryab: (TS23, RNA in situ) PMID:16602821; (TS28, RNA in situ) PMID:16602821
- Dlg4: (TS28, RNA in situ) PMID:16602821
- Abcg1: (TS28, RT-PCR) PMID:19633360; (TS22, RNA in situ) PMID:14681479
- Bltp1: (TS22, RNA in situ) PMID:15226823; (TS28, RNA in situ) PMID:15226823; 3 more
- Acsl4: (TS22, RNA in situ) PMID:14681479
- Sema7a: (TS23, RNA in situ) PMID:16602821; (TS22, RNA in situ) PMID:14681479; 1 more
- Sqstm1: (TS21, RNA in situ) PMID:15618518
- Plec: (TS28, RNA in situ) PMID:15226823
- Larp7: (TS27, RNA in situ) PMID:16033648; (TS21, RNA in situ) PMID:16033648
- E2f4: (TS22, RNA in situ) PMID:14681479; (TS28, RNA in situ) PMID:16602821; 3 more
- Sorbs3: (TS20, RNA in situ) PMID:11472845
- Ier3ip1: (TS23, RNA in situ) PMID:21267068
- Smarcd3 (SWI/SNF related BAF chromatin remodeling complex subunit D3): (TS21, RT-PCR) PMID:18816825; (TS28, RT-PCR) PMID:18816825
- Polr1b: (TS27, RNA in situ) PMID:16033648; (TS21, RNA in situ) PMID:16033648
- Lhx1: (TS28, RNA in situ) PMID:16602821; (TS22, RNA in situ) PMID:14681479; 3 more
- Nr0b2: (TS27, RNA in situ) PMID:15618518
- Otx2: (TS22, RNA in situ) PMID:14681479; (TS28, northern) PMID:20026326; 16 more
- Arpc1b: (TS23, RNA in situ) PMID:16602821; (TS28, RNA in situ) PMID:16602821
- Dgkq (diacylglycerol kinase, theta): (TS28, RNA in situ) PMID:16602821
- Acp1: (TS28, RNA in situ) PMID:16602821
- Ptf1a: (TS27, RT-PCR) PMID:19191219; (TS24, immunohistochemistry) PMID:23639443; 3 more
- Cox6a1: (TS22, RNA in situ) PMID:14681479
- Ryk: (TS22, RNA in situ) PMID:14681479
- Frs2: (TS22, immunohistochemistry) PMID:19187780; (TS22, RNA in situ) PMID:19187780
- Lrp6: (TS22, RNA in situ) PMID:14681479; (TS28, RNA in situ) PMID:15226823
- Acly: (TS22, RNA in situ) PMID:14681479
- Gmps: (TS22, RNA in situ) PMID:14681479
- Calm2: (TS22, RNA in situ) PMID:14681479
- Glycam1: (TS23, RNA in situ) PMID:16602821; (TS28, RNA in situ) PMID:16602821; 1 more
- Grk3: (TS28, RNA in situ) PMID:16602821
- Dclk2: (TS22, RNA in situ) PMID:14681479
- Aacs: (TS22, RNA in situ) PMID:14681479
- Mpp2: (TS26, RNA in situ) PMID:15226823; (TS27, RNA in situ) PMID:15226823
- Ecel1: (TS23, RNA in situ) PMID:16602821; (TS28, RNA in situ) PMID:16602821
- Tra2a: (TS28, RNA in situ) PMID:15226823; (TS21, RNA in situ) PMID:16033648; 1 more
- Mgst3: (TS22, RNA in situ) PMID:14681479
- Prkar2b: (TS28, RNA in situ) PMID:16602821
- Cic: (TS21, RNA in situ) PMID:15618518
- Irx3: (TS20, RNA in situ) PMID:9817915; (TS28, RNA in situ) PMID:16602821; 5 more
- Tpd52: (TS28, RNA in situ) PMID:15226823; (TS23, RNA in situ) PMID:21267068
- Gfi1: (TS26, RNA in situ) PMID:12441305; (TS24, immunohistochemistry) PMID:12441305
- Atr: (TS27, western) PMID:32994318; (TS28, western) PMID:32994318; 5 more
- Kars1: (TS22, RNA in situ) PMID:14681479; (TS24, RT-PCR) PMID:31609468; 2 more
- Kifc2: (TS22, RNA in situ) PMID:14681479
- Acvr2a: (TS23, RNA in situ) PMID:16602821
- L3mbtl1: (TS22, RNA in situ) PMID:14681479
- Mupc: (TS22, RNA in situ) PMID:14681479
- Mex3a: (TS27, RNA in situ) PMID:16033648; (TS21, RNA in situ) PMID:16033648
- Npas2: (TS28, RNA in situ) PMID:15226823
- Fgf12: (TS26, RNA in situ) PMID:10644718; (TS27, RNA in situ) PMID:8790420; 4 more
- Bnip3: (TS28, RNA in situ) PMID:16602821
- Nos1: (TS28, RNA in situ) PMID:16602821
- Rfx3: (TS21, RNA in situ) PMID:15618518; (TS27, RNA in situ) PMID:15618518
- Sfpq: (TS21, RNA in situ) PMID:16033648; (TS27, RNA in situ) PMID:16033648
- Plekhb1: (TS23, RNA in situ) PMID:16602821; (TS28, RNA in situ) PMID:16602821
- Ints7: (TS26, RNA in situ) PMID:15226823; (TS27, RNA in situ) PMID:15226823
- Tjp1: (TS27, immunohistochemistry) PMID:23197712
- Tlr7: (TS20, immunohistochemistry) PMID:40521682
- Pygm: (TS28, RT-PCR) PMID:23341629
- Dkk1: (TS20, RNA in situ) PMID:25545010
- BC006965: (TS23, RNA in situ) PMID:16602821; (TS28, RNA in situ) PMID:16602821
- Mad2l1: (TS21, RNA in situ) PMID:15618518
- St18: (TS23, RNA in situ) PMID:24214099
- Sdha: (TS22, RNA in situ) PMID:14681479
- Gtpbp2: (TS28, RNA in situ) PMID:16602821; (TS23, RNA in situ) PMID:16602821
- Rmdn3: (TS28, immunohistochemistry) PMID:18084773; (TS20, immunohistochemistry) PMID:18084773; 1 more
- Cacng1: (TS28, RNA in situ) PMID:16602821; (TS23, RNA in situ) PMID:16602821
- Zic5: (TS21, RNA in situ) PMID:15618518
- Nr2c1: (TS28, RT-PCR) PMID:21779340; (TS21, RNA in situ) PMID:15618518
- Igsf8 (immunoglobulin superfamily, member 8): (TS28, RNA in situ) PMID:15226823
- Dcx: (TS22, RNA in situ) PMID:11591131; (TS28, immunohistochemistry) PMID:18366138; 2 more
- Pitpnc1 (phosphatidylinositol transfer protein, cytoplasmic 1): (TS23, RNA in situ) PMID:16602821; (TS28, RNA in situ) PMID:16602821
- Zfp276: (TS21, RNA in situ) PMID:15618518
- Med24: (TS28, RNA in situ) PMID:15226823
- Col24a1: (TS28, RT-PCR) PMID:12874293
- Erg: (TS22, RNA in situ) PMID:14681479
- Sema4a: (TS28, RNA in situ) PMID:16602821; (TS23, RNA in situ) PMID:16602821
- Csnk1g3: (TS28, RNA in situ) PMID:16602821
- Cacng7: (TS23, RNA in situ) PMID:16602821; (TS28, RNA in situ) PMID:16602821
- Meis1: (TS27, RNA in situ) PMID:15618518; (TS28, RNA in situ) PMID:16602821; 1 more
- Cacng5: (TS28, RNA in situ) PMID:16602821; (TS23, RNA in situ) PMID:16602821; 1 more
- Ttc8 (tetratricopeptide repeat domain 8): (TS25, RT-PCR) PMID:25776555; (TS28, western) PMID:25776555; 3 more
- Arhgap44: (TS23, RNA in situ) PMID:16602821; (TS28, RNA in situ) PMID:16602821
- Carns1: (TS22, RNA in situ) PMID:14681479
- Chic1: (TS28, RNA in situ) PMID:16602821; (TS23, RNA in situ) PMID:16602821
- Rbm15: (TS27, RNA in situ) PMID:16033648; (TS21, RNA in situ) PMID:16033648
- Myo5a: (TS28, RNA in situ) PMID:16602821; (TS23, RNA in situ) PMID:16602821
- Rundc1: (TS23, RNA in situ) PMID:16602821; (TS28, RNA in situ) PMID:16602821
- Adamts9: (TS27, RNA in situ) PMID:27687499; (TS20, knock-in reporter) PMID:27687499; 7 more
- Paox: (TS28, RNA in situ) PMID:16602821; (TS23, RNA in situ) PMID:16602821
- Enox2: (TS21, RNA in situ) PMID:16033648; (TS27, RNA in situ) PMID:16033648
- Luc7l3: (TS28, RNA in situ) PMID:16602821; (TS23, RNA in situ) PMID:16602821
- Stard7: (TS28, RNA in situ) PMID:15226823; (TS26, RNA in situ) PMID:15226823
- Celf6: (TS27, RNA in situ) PMID:16033648
- Lztr1 (leucine-zipper-like transcriptional regulator, 1): (TS22, RNA in situ) PMID:14681479
- Pfkfb3: (TS22, RNA in situ) PMID:14681479
- Osbpl1a: (TS28, RNA in situ) PMID:16602821; (TS23, RNA in situ) PMID:16602821
- Ptch2: (TS22, RT-PCR) PMID:14973295; (TS23, RNA in situ) PMID:34353359; 5 more
- Gria4: (TS26, RNA in situ) PMID:9051806; (TS24, RNA in situ) PMID:9051806; 1 more
- Polr2f: (TS20, RNA in situ) PMID:15226823; (TS28, RNA in situ) PMID:15226823
- Mir29a: (TS28, RT-PCR) PMID:19933188
- Cdkn2d: (TS28, RNA in situ) PMID:16602821; (TS23, RNA in situ) PMID:16602821
- Elavl4: (TS23, RNA in situ) PMID:16602821; (TS28, RNA in situ) PMID:16602821; 3 more
- Map2k2: (TS22, RNA in situ) PMID:14681479
- Hnrnpll: (TS21, RNA in situ) PMID:16033648; (TS27, RNA in situ) PMID:16033648
- Rab3d: (TS28, RT-PCR) PMID:23341629
- Cdc14a: (TS22, RNA in situ) PMID:14681479
- Strbp: (TS27, RNA in situ) PMID:16033648; (TS21, RNA in situ) PMID:16033648
- Nagk: (TS22, RNA in situ) PMID:14681479
- Fgf13: (TS22, RNA in situ) PMID:14681479; (TS26, RNA in situ) PMID:10644718
- Mafb: (TS22, RNA in situ) PMID:14681479
- Trp53bp2: (TS22, RNA in situ) PMID:14681479
- Pbk: (TS22, RNA in situ) PMID:14681479
- Cops6: (TS27, RNA in situ) PMID:15618518; (TS28, RNA in situ) PMID:15226823
- Lsamp (limbic system-associated membrane protein): (TS28, RNA in situ) PMID:9221918; (TS22, RNA in situ) PMID:14681479
- Ebf2: (TS28, RNA in situ) PMID:16602821; (TS21, RNA in situ) PMID:15618518; 1 more
- Adam5 (a disintegrin and metallopeptidase domain 5): (TS21, RNA in situ) PMID:16033648
- Mapk8ip2 (mitogen-activated protein kinase 8 interacting protein 2): (TS22, RNA in situ) PMID:14681479
- Trib1: (TS23, RNA in situ) PMID:16602821; (TS28, RNA in situ) PMID:16602821
- G6pc3: (TS22, RNA in situ) PMID:14681479
- Paics: (TS22, RNA in situ) PMID:14681479
- Cox7a2l: (TS22, RNA in situ) PMID:14681479
- Thrap3: (TS28, western) PMID:21779340; (TS28, immunohistochemistry) PMID:21779340; 1 more
- Lss: (TS22, RNA in situ) PMID:14681479
- Nefh: (TS28, immunohistochemistry) PMID:26861874
- Chrnb4: (TS28, RNA in situ) PMID:16602821; (TS22, RNA in situ) PMID:17953485; 2 more
- Vps13a: (TS28, RNA in situ) PMID:16602821; (TS23, RNA in situ) PMID:16602821
- Chrm2: (TS28, RNA in situ) PMID:16602821; (TS23, RNA in situ) PMID:16602821
- Meox2: (TS23, immunohistochemistry) PMID:9118475
- Tmeff1 (transmembrane protein with EGF-like and two follistatin-like domains 1): (TS22, RNA in situ) PMID:14681479
- A2m: (TS28, RNA in situ) PMID:16602821
- Numb: (TS27, immunohistochemistry) PMID:23197712; (TS21, RNA in situ) PMID:23197712; 6 more
- Nrp1: (TS22, immunohistochemistry) PMID:22505034; (TS28, immunohistochemistry) PMID:22505034; 10 more
- Tsc1: (TS28, RNA in situ) PMID:16602821; (TS23, RNA in situ) PMID:16602821
- Ccdc163: (TS28, RNA in situ) PMID:16602821; (TS23, RNA in situ) PMID:16602821
- Acvr1c: (TS28, RNA in situ) PMID:16602821
- Zfp961: (TS28, RNA in situ) PMID:16602821; (TS23, RNA in situ) PMID:16602821
- Pik3cd: (TS22, RNA in situ) PMID:14681479
- Atoh1: (TS28, RNA in situ) PMID:16602821
- Vax1 (ventral anterior homeobox 1): (TS21, RNA in situ) PMID:9636075; (TS21, RNA in situ) PMID:15618518; 1 more
- Ppp1ca: (TS28, RT-PCR) PMID:18432318; (TS28, western) PMID:18432318
- Elavl1: (TS23, RNA in situ) PMID:16602821; (TS28, RNA in situ) PMID:16602821
- Foxc1: (TS26, western) PMID:21779340; (TS26, RT-PCR) PMID:21779340; 1 more
- Mir342: (TS24, RNA in situ) PMID:33898453; (TS21, RNA in situ) PMID:33898453; 1 more
- S1pr5 (sphingosine-1-phosphate receptor 5): (TS23, RNA in situ) PMID:16602821; (TS28, RNA in situ) PMID:16602821
- Ptn: (TS28, RNA in situ) PMID:16602821; (TS23, RNA in situ) PMID:16602821
- Plpp2: (TS28, RNA in situ) PMID:15226823; (TS27, RNA in situ) PMID:15226823
- Pecam1: (TS28, RNA in situ) PMID:16602821; (TS23, RNA in situ) PMID:16602821; 1 more
- Cdh10: (TS22, RNA in situ) PMID:14681479; (TS28, RNA in situ) PMID:25126785
- Eif4e3: (TS28, RNA in situ) PMID:16602821; (TS23, RNA in situ) PMID:16602821
- Atp5f1c: (TS22, RNA in situ) PMID:14681479
- Irak4: (TS28, RNA in situ) PMID:16602821; (TS23, RNA in situ) PMID:16602821
- Runx3 (runt related transcription factor 3): (TS27, RNA in situ) PMID:15618518; (TS21, RNA in situ) PMID:15618518
- Galntl6: (TS22, RNA in situ) PMID:14681479
- Atg12: (TS23, RNA in situ) PMID:16602821; (TS28, RNA in situ) PMID:16602821
- Bex2: (TS21, RNA in situ) PMID:33100228
- Dab2 (disabled 2, mitogen-responsive phosphoprotein): (TS23, RNA in situ) PMID:16602821; (TS28, RNA in situ) PMID:16602821
- Adgrb2: (TS28, knock-in reporter)
- Veph1: (TS27, RT-PCR) PMID:15388229
- Rdh5: (TS28, RT-PCR) PMID:26876013; (TS18, RNA in situ) PMID:9539749
- Atf2: (TS21, RNA in situ) PMID:15618518
- Psip1: (TS28, immunohistochemistry) PMID:16980622
- Pcdhb16: (TS24, RT-PCR) PMID:18279309; (TS28, RT-PCR) PMID:18279309; 1 more
- Pgghg: (TS28, RNA in situ) PMID:15226823
- Macroh2a1: (TS22, RNA in situ) PMID:14681479; (TS28, RNA in situ) PMID:16602821; 1 more
- Dag1: (TS19, immunohistochemistry) PMID:17676646
- Btbd8: (TS28, RNA in situ) PMID:16602821; (TS23, RNA in situ) PMID:16602821
- Slc32a1: (TS28, RNA in situ) PMID:16602821; (TS22, RNA in situ) PMID:14681479; 1 more
- Sez6l: (TS28, RNA in situ) PMID:16602821; (TS23, RNA in situ) PMID:16602821
- Prnp: (TS23, RNA in situ) PMID:16602821; (TS28, RNA in situ) PMID:16602821
- Lypla2: (TS22, RNA in situ) PMID:14681479
- Nrxn2: (TS28, RNA in situ) PMID:15226823; (TS21, RNA in situ) PMID:36395107; 1 more
- Gap43: (TS24, RNA in situ) PMID:17444492; (TS21, immunohistochemistry) PMID:12106019; 6 more
- Rai2: (TS28, RT-PCR) PMID:23341629
- Rpl29: (TS26, RNA in situ) PMID:10964519
- Idh1: (TS21, RT-PCR) PMID:30333037; (TS22, RNA in situ) PMID:14681479
- Resp18 (regulated endocrine-specific protein 18): (TS28, RNA in situ) PMID:16602821
- Mdh1 (malate dehydrogenase 1, NAD (soluble)): (TS22, RNA in situ) PMID:14681479
- Tgs1: (TS21, RNA in situ) PMID:16033648; (TS27, RNA in situ) PMID:16033648
- Gsc2: (TS23, RNA in situ) PMID:16602821; (TS28, RNA in situ) PMID:16602821
- Rint1: (TS27, RT-PCR) PMID:32850831; (TS28, RT-PCR) PMID:32850831; 1 more
- Tle3: (TS20, RNA in situ) PMID:8989517; (TS22, RNA in situ) PMID:14681479
- Smpd2: (TS22, RNA in situ) PMID:14681479
- Dapl1: (TS28, immunohistochemistry) PMID:28334846
- Snrpa: (TS21, RNA in situ) PMID:16033648; (TS27, RNA in situ) PMID:16033648
- Pdk1: (TS22, RNA in situ) PMID:14681479
- Aup1 (ancient ubiquitous protein 1): (TS28, RNA in situ) PMID:16602821
- Grin2b: (TS28, RNA in situ) PMID:16602821; (TS23, RNA in situ) PMID:16602821
- Tdrkh: (TS27, RNA in situ) PMID:16033648; (TS21, RNA in situ) PMID:16033648
- Tpcn2: (TS28, RT-PCR) PMID:19557428
- Mogs (mannosyl-oligosaccharide glucosidase): (TS27, RT-PCR) PMID:31609468; (TS28, RT-PCR) PMID:31609468; 1 more
- Ubash3b: (TS23, RNA in situ) PMID:21267068
- Zcchc4: (TS27, RNA in situ) PMID:16033648; (TS21, RNA in situ) PMID:16033648
- Ahr: (TS23, RNA in situ) PMID:8589437
- Ago4: (TS21, RNA in situ) PMID:16033648; (TS27, RNA in situ) PMID:16033648
- Tst: (TS22, RNA in situ) PMID:14681479
- Frat2: (TS22, RNA in situ) PMID:14681479
- Cacna1b: (TS24, RNA in situ) PMID:17444492; (TS27, RNA in situ) PMID:17444492; 2 more
- Cdk17: (TS23, RNA in situ) PMID:16602821; (TS28, RNA in situ) PMID:16602821
- Scg2: (TS28, RNA in situ) PMID:16602821
- Ralgps2: (TS23, RNA in situ) PMID:21267068
- Nid1: (TS21, RT-PCR) PMID:30333037
- Mfsd2a: (TS28, western) PMID:27008858
- Sarnp: (TS28, RNA in situ) PMID:15226823
- Six6: (TS27, RT-PCR) PMID:15973738; (TS28, RT-PCR) PMID:15703187; 3 more
- Brwd1: (TS27, RNA in situ) PMID:16033648; (TS22, RNA in situ) PMID:14681479; 1 more
- Ak3: (TS22, RNA in situ) PMID:14681479
- Fam120a: (TS28, RNA in situ) PMID:15226823
- Bcas2: (TS28, RNA in situ) PMID:16602821; (TS23, RNA in situ) PMID:16602821
- Phc1: (TS28, RNA in situ) PMID:15226823; (TS21, RNA in situ) PMID:15618518; 1 more
- Srek1: (TS21, RNA in situ) PMID:16033648; (TS27, RNA in situ) PMID:16033648
- Dok5: (TS23, RNA in situ) PMID:16602821; (TS28, RNA in situ) PMID:16602821
- Kctd12 (potassium channel tetramerisation domain containing 12): (TS28, RT-PCR) PMID:23341629
- Syngr3: (TS28, RNA in situ) PMID:16602821; (TS23, RNA in situ) PMID:16602821
- Kcnj6: (TS22, RNA in situ) PMID:14681479; (TS22, RNA in situ) PMID:17953485
- Cxcr6: (TS23, RNA in situ) PMID:16602821; (TS28, RNA in situ) PMID:16602821
- Mafk: (TS27, RNA in situ) PMID:15618518
- Hck: (TS25, immunohistochemistry)
- Eif2b3 (eukaryotic translation initiation factor 2B, subunit 3): (TS23, RNA in situ) PMID:16602821; (TS28, RNA in situ) PMID:16602821
- Crh: (TS23, RNA in situ) PMID:16602821; (TS28, RNA in situ) PMID:16602821
- Mbnl2: (TS28, RT-PCR) PMID:23341629
- Dek: (TS26, RT-PCR) PMID:16180235; (TS28, RT-PCR) PMID:16180235; 2 more
- Ap3d1: (TS28, RNA in situ) PMID:16602821; (TS23, RNA in situ) PMID:16602821
- Mypn: (TS28, RT-PCR) PMID:21441919
- Rbl1: (TS26, western) PMID:15939381; (TS27, western) PMID:15939381; 12 more
- Trpv4: (TS28, RNA in situ) PMID:16602821; (TS23, RNA in situ) PMID:16602821
- Pbx3: (TS27, RNA in situ) PMID:15226823; (TS27, RNA in situ) PMID:15618518; 1 more
- Hap1: (TS22, RNA in situ) PMID:14681479
- Akap1: (TS27, RNA in situ) PMID:16033648; (TS21, RNA in situ) PMID:16033648
- Gipc1: (TS18, western) PMID:26013465
- Slc6a1: (TS22, RNA in situ) PMID:14681479; (TS22, RNA in situ) PMID:17953485
- Crip2: (TS21, RNA in situ) PMID:15618518
- Ptpru: (TS22, RNA in situ) PMID:14681479
- Gstt1: (TS22, RNA in situ) PMID:14681479
- Ank2: (TS28, RNA in situ) PMID:16602821; (TS23, RNA in situ) PMID:16602821
- Tpp1: (TS23, RNA in situ) PMID:16602821; (TS28, RNA in situ) PMID:16602821
- Abat (4-aminobutyrate aminotransferase): (TS22, RNA in situ) PMID:14681479
- Cpt1c: (TS22, RNA in situ) PMID:14681479; (TS28, RNA in situ) PMID:16602821
- Nmnat3: (TS22, RT-PCR) PMID:30166529; (TS28, RT-PCR) PMID:30166529; 2 more
- Trpv2: (TS23, RNA in situ) PMID:21267068
- Pdk3: (TS28, RNA in situ) PMID:15226823; (TS22, RNA in situ) PMID:14681479
- Mndal: (TS23, RNA in situ) PMID:16602821; (TS28, RNA in situ) PMID:16602821
- Egfr: (TS23, RNA in situ) PMID:16602821; (TS28, RNA in situ) PMID:16602821
- Hspb8: (TS22, RNA in situ) PMID:14681479
- Ugdh: (TS22, RNA in situ) PMID:14681479
- Pign: (TS28, RNA in situ) PMID:16602821
- Gns: (TS22, RNA in situ) PMID:20503373
- Atp6v1b2: (TS28, immunohistochemistry) PMID:20711468; (TS22, RNA in situ) PMID:14681479
- Lrrn3: (TS28, RNA in situ) PMID:16602821
- Dnm2: (TS28, RNA in situ) PMID:16602821
- Slc16a2: (TS28, RT-PCR) PMID:23341629
- Notch3: (TS22, RNA in situ) PMID:14681479; (TS23, RNA in situ) PMID:16602821; 1 more
- Cd300lf: (TS28, RT-PCR) PMID:23341629
- Fam234b: (TS28, RNA in situ) PMID:16602821; (TS23, RNA in situ) PMID:16602821
- Rnf138: (TS23, RNA in situ) PMID:21267068
- Tut1: (TS21, RNA in situ) PMID:16033648; (TS27, RNA in situ) PMID:16033648
- Itgb1: (TS23, RNA in situ) PMID:16602821; (TS28, RNA in situ) PMID:16602821
- Ehmt2: (TS28, western) PMID:20671280; (TS24, western) PMID:20671280; 4 more
- Hspa12b: (TS23, RNA in situ) PMID:16602821; (TS28, RNA in situ) PMID:16602821
- Gria3: (TS24, RNA in situ) PMID:9051806; (TS26, RNA in situ) PMID:9051806
- Asf1b: (TS27, RNA in situ) PMID:15618518
- Hkdc1: (TS22, RNA in situ) PMID:14681479; (TS28, RT-PCR) PMID:23341629; 1 more
- Htt: (TS22, RNA in situ) PMID:8528205
- Cask: (TS22, RNA in situ) PMID:14681479
- Srsf10: (TS21, RNA in situ) PMID:16033648; (TS27, RNA in situ) PMID:16033648
- C130057M05Rik: (TS23, RNA in situ) PMID:16602821
- Tlr5: (TS27, RNA in situ) PMID:16033648; (TS21, RNA in situ) PMID:16033648
